Organism: Canis lupus familiaris
Source: Gene Ontology annotations
Aspect: biological process
Evidence codes: IEA electronic annotation

Genes annotated directly (2):
- DGKQ (diacylglycerol kinase theta): involved in, IEA
- EGR1 (early growth response 1): involved in, IEA

GO term: regulation of progesterone biosynthetic process
Any process that modulates the frequency, rate or extent of progesterone biosynthetic process.
Identifier: GO:2000182
Synonyms: regulation of progesterone anabolism; regulation of progesterone biosynthesis; regulation of progesterone formation; regulation of progesterone synthesis
Parent terms: is a regulation of ketone biosynthetic process; is a regulation of hormone biosynthetic process; is a regulation of steroid biosynthetic process
Regulates: regulates progesterone biosynthetic process
